PMC4913876-NIHMS68258-supplement-Supplementary Table 6.xlsx-ClinSIG MYC logFC LIMMA Q-Sig o-Ensembl Gene ID MYC
Homo sapiens, Enrichr library Rummagene transcription factors

Study: PMC4913876
Set type: gene sets mined from supplementary tables of open-access papers
Resource: https://rummagene.com/

Genes (75):
A2M, AGL, AKR1B1, ALDH3A2, ALDH9A1, ALOX5AP, ANXA4, APP, AQP3, BLMH, CD69, CDKAL1, CDKN1A, CDKN1B, CEBPA, CTNNAL1, CYP7B1, DACH1, DDX21, DHX33, DIPK1B, DKC1, F11R, GALK2, GPI,
HS3ST4, HSPD1, ID2, IL4R, ITGA4, ITGAM, JUN, KLF6, LGALS9, LGALS9B, LGALS9C, LYAR, MAGI1, MAP3K8, NDRG1, NDUFAF2, PAICS, PCLAF, PDE4B, PDPN, PEMT, PFAS, PHKA1, PTAFR, PTPA,
RAB8B, RABEPK, RAPGEF5, RCBTB2, RHOB, RIOX2, RPL12, RPS27L, RRP9, SAT1, SLC25A5, SLC2A14, SLC2A3, SLC39A10, STK17B, TENT5C, TMEM156, TNFRSF14, TSC22D3, TXNIP, UBE2H, UTP4, WDR3, XPC, YPEL2
